Gene set: rpa
Organism: Homo sapiens
Source: Harmonizome dataset GeneRIF Biological Term Annotations
Set type: biological term
Association: gene-biological term associations from literature-supported statements describing functions of genes
Measurement: association by literature curation
A conserved heterotrimeric complex that binds nonspecifically to single-stranded DNA and is required for multiple processes in eukaryotic DNA metabolism, including DNA replication, DNA repair, and recombination. In all eukaryotic organisms examined the complex is composed of subunits of approximately 70, 30, and 14 kDa. (Gene Ontology, GO_0005662)

Genes (56):
- APOBEC3G (apolipoprotein B mRNA editing enzyme catalytic subunit 3G)
- ATR (ATR checkpoint kinase)
- BID (BH3 interacting domain death agonist)
- BLM (BLM RecQ like helicase)
- BRCA2 (BRCA2 DNA repair associated)
- BRIP1 (BRCA1 interacting DNA helicase 1)
- CETN2 (centrin 2)
- EMSY (EMSY transcriptional repressor, BRCA2 interacting)
- ERCC4 (ERCC excision repair 4, endonuclease catalytic subunit)
- ERCC5 (ERCC excision repair 5, endonuclease)
- FAAP24 (FA core complex associated protein 24)
- FAN1 (FANCD2 and FANCI associated nuclease 1)
- FANCM (FA complementation group M)
- H2AX (H2A.X variant histone)
- HELB (DNA helicase B)
- HLTF (helicase like transcription factor)
- HMGB1 (high mobility group box 1)
- HNRNPA1 (heterogeneous nuclear ribonucleoprotein A1)
- IFI16 (interferon gamma inducible protein 16)
- IL18 (interleukin 18)
- IL1A (interleukin 1 alpha)
- IL1B (interleukin 1 beta)
- IL6 (interleukin 6)
- MCM6 (minichromosome maintenance complex component 6)
- MEIOB (meiosis specific with OB-fold)
- MLH1 (mutL homolog 1)
- MRE11 (MRE11 double strand break repair nuclease)
- NABP2 (nucleic acid binding protein 2)
- NBN (nibrin)
- NEIL1 (nei like DNA glycosylase 1)
- PCNA (proliferating cell nuclear antigen)
- PMS2 (PMS1 homolog 2, mismatch repair system component)
- POLB (DNA polymerase beta)
- POLQ (DNA polymerase theta)
- POT1 (protection of telomeres 1)
- PRKDC (protein kinase, DNA-activated, catalytic subunit)
- PRPF19 (pre-mRNA processing factor 19)
- RAD17 (RAD17 checkpoint clamp loader component)
- RAD50 (RAD50 double strand break repair protein)
- RAD51 (RAD51 recombinase)
- RAD52 (RAD52 DNA repair protein)
- RFC2 (replication factor C subunit 2)
- RLBP1 (retinaldehyde binding protein 1)
- RPA1 (replication protein A1)
- RPA2 (replication protein A2)
- RPA4 (replication protein A4)
- RPAIN (RPA interacting protein)
- SMARCAL1 (SNF2 related chromatin remodeling annealing helicase 1)
- TIMELESS (timeless circadian regulator)
- TIPIN (TIMELESS interacting protein)
- TOPBP1 (DNA topoisomerase II binding protein 1)
- TP53 (tumor protein p53)
- UNG (uracil DNA glycosylase)
- WRN (WRN RecQ like helicase)
- XPA (XPA, DNA damage recognition and repair factor)
- XPC (XPC complex subunit, DNA damage recognition and repair factor)
